Organism: Homo sapiens
Source: ChEA3 tissue library, liver
Content: genes co-expressed with the factor in samples of this tissue

Co-expressed genes (300):
ELANE CEBPE MLNR AZU1 KLF2 DEFA1B PRTN3 PRRT4 MMP9 LTF MMP25 OSM CTSG IGHV3-72 OTUD1 DEFA3 PGLYRP1 CA1 MPO C5AR1 DEFA1 RETN CH17-60O17.7 OR2B11 DEFA4
IGHV3-54 SLC11A1 SLC38A9 SPI1 GPR84 MTCYBP22 RP11-1166P10.8 OSCAR IGHJ3P FBXL14 DOK3 NLRP3 RP11-229P13.27 NCF1B HK3 LLNLF-173C4.2 MMP8 RAB44 BPI NCF1 IL1B IGHG2 FMNL1 GPR132 PRAM1
C15orf40 IGHV3-7 IGHA2 RP11-192H23.4 F8A2 LMTK1 CD83 IL1R2 WAS NTNG2 IGLV3-6 FCAR RELT FOSB IGHV3-71 CFAP144P2 IRS2 CSF3R GMIP EGR1 IGHJ2P IGHV3OR16-9 FUT7 CEACAM4 MXD1
PLK3 RP1-85D24.3 IGHJ1 IGHV3-25 CEBPB LILRB2 SEMA6B APOBR LILRB3 IGHJ3 NFAM1 IGHV3-76 TNK2 GPR15 MAP1S CCL3L3 ITGAM FPR2 TNF KLF4 MS4A3 CTB-14A14.1 IGHV3-35 TLNRD1 SERPINB10
IGLV8-61 FOLR3 IGHV3-23 MIDN RASGRP4 AC018755.18 MEFV AC010184.1 B3GNT8 IGLV7-43 IGHV3OR16-16 IGHA1 FPR1 TNFAIP3 NR4A1 SH2B2 IGHV3-47 IGHJ2 NCF1C AP5B1 IGHV2OR16-5 ITGAX IGHD3-22 IGHV4-4 SLC43A2
GPR27 RGL4 JUN RP11-398A8.2 IGLV10-54 HCK RP1-229K20.5 FAM157A HLA-DPA2 ZCCHC13 IGHV3-19 SLC15A3 C10orf55 IGHEP1 PLEKHO2 IER5 AGAP2 OR1I1 ARHGAP4 IGHV3-38 TAMALIN CEND1P1 CCDC88B CEACAM8 RGS19
ZC3H12A IGHV3-60 CSF2RB IGHV3-6 EHD1 AC005040.3 TRIM77BP IGKV7-3 ATP2A3 NCF4 BAG3 ARRB2 HBD EIF4A3P1 LRRC25 IGHJ4 NLRP12 PADI2 IGHV1-45 TREM1 CLEC4E SLC4A1APP2 CXCR1 CD177 CCRL2
IGHM RP11-644F5.17 ZNF877P ALOX5 IGHV5-51 IGKV2-38 ACOD1 FRAT1 ZYX ELL RP11-326K13.2 PNPLA1 CH17-224D4.2 PLAUR RP11-361F19.1 CH17-212P11.4 IGHV3-75 MARK2P14 STX11 IL17RA LL22NC03-88E1.18 IER2 MTND1P18 RP5-1125M8.3 RIN3
SEMA4A ADGRG3 IGHVII-22-1 CCL3L1 RP5-892F13.2 DYNLT4 IGHV3-52 SHKBP1 RP11-815I9.3 ASTL HSPA7 RNASE2 PRSS57 JAK3 IGKV1-22 IGHV3-66 RP11-65B23.3 DEDD2 SF3A2 IGHV3-41 RP11-476J6.1 RP11-74D3.2 KLHL21 KRTAP17-1 PEAK3
TRPM2 IGHJ5 GRK6 RP5-1136G13.1 CAMP AC103563.5 OR6N1 MOB3A MEF2B ARC IGHV3-62 IGHV3-15 CTD-2135J3.4 NCF2 OR4F6 IGHV3-74 SBNO2 FCN1 AC008984.5 LINGO3 TRBV5-3 IGLJ3 OLIG1 RP11-226F19.1 ABCA13
FGD2 NFKBID DEFT1P IL10 VSIR FBRSL1 PFKFB3 TMEM121B USP17L13 ATG2A CLEC5A FCHO1 THBD SOWAHD ZNF628 CFP EREG RP11-12A2.1 TRBV23OR9-2 RP11-326A19.2 BCL2A1 JUNB NBEAL2 CYTH4 NRROS
ZACNP1 MYO1F FCGR3B FGR KNOP1P3 IGHV3OR16-13 FRAT2 SIGLEC5 CH17-224D4.1 MAFB IGLV3-27 BICD1P1 CD163 FBRS IGKV2-24 TGFB1 SIRPB1 CORO7 CH17-128G5.1 IGLV3-9 OR6K3 IMMP1LP3 VASP EPX RP11-342M3.2

Transcription factor: EGR4 (early growth response 4)
